Transcription factor: DNTTIP1 (deoxynucleotidyltransferase terminal interacting protein 1)
Species: Homo sapiens
Database: ChEA3 tissue library, ovary
Content: genes co-expressed with the factor in samples of this tissue

Co-expressed genes (300):
TRAPPC1, RAB1B, NUDC, TK1, SF3B4, POC1A, SSNA1, DPM2, TRAIP, UBE2C, GAR1, SF3A2, UBL7, URM1, CIAO2B, WDR54, MRPS2, MANBAL, RRS1, RUVBL2, WRAP53, PKMYT1, SNRPC, ARL2, FDX2,
EXOSC4, PSMC3, MYBL2, PPIH, BANF1, CDC42EP2, SNRPA, MRPL37, SPATA24, AKT1S1, PSMB7, ATAD3A, DCTN3, CDC20, SRM, GAPDH, MRPL4, EIF3G, PCBP1, LRRC20, SLX9, MRPL12, PLK1, IFRD2, TPD52L2,
PHB1, METTL1, AAAS, GFER, AURKAIP1, STRA13, ADRM1, HNRNPM, KPTN, LYPLA2, ACOT7, MTX1, MYG1, PTTG1, MRPS24, CTDNEP1, SGTA, MRPL11, MAD2L2, PPM1G, ERAL1, TUBG1, SNU13, RP11-573D15.1, WDR18,
NOC4L, CDCA5, HIRIP3, AIMP2, PRMT1, NAPA, RALY, PRPF19, SAC3D1, DDX56, AP2S1, RNASEK, HSPBP1, CAMK2N2, RNPS1, RAE1, MYPOP, DOHH, C11orf68, PA2G4, MRPL38, EIF4EBP1, TUBB4B, CDCA8, G6PC3,
GPS2, JAGN1, CDK11B, CFL1, MRPL2, TUSC2, TIMM10, NT5C, AP2M1, YDJC, TSR3, TEX261, SHMT2, MED27, RPL28, RBM42, TUBA1C, TWIST2, NKX2-8, ADM5, MLF2, MED19, CCT7, POLE4, HAUS7,
FOXM1, TMEM203, TMEM115, CSTF2, SPINDOC, C11orf98, KIF2C, TMEM109, ORAI1, ZNF408, CSTB, EMD, PITX1, PPIAP29, HROB, POLR2H, ACOT8, LAMTOR1, ZNF581, RNF167, NAA10, SNAPC2, STIP1, NRM, MRPL27,
ZMYND19, CTD-2369P2.12, RPS15P5, SUPT4H1, ASF1B, UBTD1, YKT6, NOB1, EIF5A, HMBS, CDT1, FEN1, H2AX, OVCA2, PFDN2, TIMM22, CHMP1A, PFDN1, RPLP1, REEP4, NME1, ZNF787, TALDO1, SNRPF, PFN1,
DNAJC8, NDUFS8, RNF126, SWI5, SCAND1, BRF2, UTP4, GADD45GIP1, SPATA2, MRTO4, ZWINT, DYNLRB1, TAX1BP3, EMC6, MIS18A, RPS15, UBE2S, ZNRD2, AGPAT2, NDUFB10, RUVBL1, ELP5, PRR7, NICOL1, PDRG1,
PDZD11, TROAP, OTUB1, CHCHD4, MEN1, PKN3, PRMT5, RTF2, TOMM34, ZNHIT2, CDC25C, NDUFS6, DNLZ, YIF1A, RPS2, HM13, PSMA7, MXD3, NHP2, MTA1, CHLSN, CDC37, PAXX, HMGA1, FOSL1,
POLD2, RPS19BP1, CDCA4, APEX2, PIERCE1, RNF26, NFKBIL1, ATP5MC1, HMCES, RPS2P7, MRPL22, PXN, ASCC2, RECQL4, HNRNPAB, UBE2V1, TEDC2, FKBPL, SPATC1L, CCNK, PPAN, PPDPF, RP11-104G3.2, MCRS1, RPL26L1,
FAM241B, UBE2SP2, KRTAP2-3, ZNF768, TOE1, SLC2A4RG, CIZ1, NRGN, AL161905.1, RPSA2, CDK2AP2, LSM10, RABAC1, PGP, AUP1, ATP6V0C, FKBP2, GSK3A, PDAP1, CLMB, MRPL16, TRMT61A, RNF181, CCDC86, PRAF2,
CCDC124, POLR2E, OIP5, POLR2I, THAP4, ALG3, ATP5MC2, TCOF1, SRP68, SIRT6, WDR5, GRWD1, CISD3, GPR137, PHF19, TEN1, CDKN3, EEFSEC, RAC1, SIGMAR1, ZNF598, MRPL20, NOSIP, TWNK, APEX1
